JAK1
Homo sapiens, Harmonizome dataset KEA Substrates of Kinases

Janus kinase 1. Janus kinase 1 (JAK1), is a member of a new class of protein-tyrosine kinases (PTK) characterized by the presence of a second phosphotransferase-related domain immediately N-terminal to the PTK domain. The second phosphotransferase domain bears all the hallmarks of a protein kinase, although its structure differs significantly from that of the PTK and threonine/serine kinase family members. JAK1 is a large, widely expressed membrane-associated phosphoprotein. JAK1 is involved in the interferon-alpha/beta and -gamma signal transduction pathways. The reciprocal interdependence between JAK1 and TYK2 activities in the interferon-alpha pathway, and between JAK1 and JAK2 in the interferon-gamma pathway, may reflect a requirement for these kinases in the correct assembly of interferon receptor complexes. These kinases couple cytokine ligand binding to tyrosine phosphorylation of various known signaling proteins and of a unique family of transcription factors termed the signal transducers and activators of transcription, or STATs. [provided by RefSeq, Jul 2008] (NCBI Entrez Gene Database, 3716)

Link: http://www.ncbi.nlm.nih.gov/gene/3716
Set type: kinase
Association: substrate-kinase associations from low-throughput or high-throughput phosphoproteomics data
Measurement: association by data aggregation

Genes (22):
IGF1R, STAT2, IL6ST, IL7R, IL10RA, PIK3R1, JAK3, MAP3K5, STAT3, PRKCZ, IL9R, FES, TYK2, STAT1, IL2RB, PTPN2, EIF2AK2, SH2B1, SYP, IFNGR1, IRS1, PTPN11
